Gene list: hsa-miR-4662b
Species: Homo sapiens
Database: Harmonizome dataset TargetScan Predicted Conserved microRNA Targets
Link: http://www.targetscan.org/cgi-bin/targetscan/vert_70/targetscan.cgi?mirg=hsa-miR-4662b
Set type: microRNA
Association: target gene-microRNA associations predicted using conserved miRNA seed sequences
Measurement: association by computational motif search

Genes (271):
PTPRT, GALK2, TOB1, ABCC10, ENPEP, FAR1, KIF2A, SCYL2, KCNG3, NDN, LCORL, ARL8B, GSK3B, JRKL, PDCD10, ZNF655, ATP10B, KNOP1, STRADA, LCOR, RANBP9, PLP1, KAT6A, CDC7, ZFC3H1,
G3BP2, UBE2L6, TCF12, HDAC2, CSE1L, ISCA1, CCNK, GTF2A2, HERC4, ATP11C, H3-3B, PA2G4, SOX6, GRIN3A, FAM117B, BCLAF3, GRIA4, ZFR, ILRUN, TMEM132E, ZNF304, SLC23A2, MTCL1, EPB41L4B, NEXN,
TRERF1, RNF138, DNAJA2, SYDE1, EHD1, FMO2, TMEM169, CADPS, VGLL4, ZNF449, HTR1F, KLHDC10, KMT2D, SEMA3F, SETD3, MDGA2, ST8SIA2, NONO, LRRTM2, TRAF5, THAP6, CDK5R2, NFIX, KCTD21, STRN3,
NXPE3, RIPOR2, JMY, DDX23, NDUFAF4, DCBLD2, SP7, ACVR2B, CD8B, DUSP4, SPAST, DIS3, RIMKLA, BCL9, KDM7A, HNRNPDL, GDPD5, WDR26, ATG5, ZMYM2, SLC24A4, SMARCC2, FBXO32, RLF, DDHD1,
PPP2R2A, ENY2, ENTPD1, TTC28, SENP1, RABL3, CDC73, CNTN4, TLCD2, ZMYM3, GPAT4, ZNF384, STIMATE, RASGEF1A, HAPSTR1, GOLPH3, HNRNPA1, PCDHGA10, PCDHGC5, PCDHGA9, PCDHGA12, BAD, LINC01465, PCDHGA11, PCDHGA5,
FZD3, PCDHGB5, PCDHGA3, PCDHGA1, PCDHGA6, PCDHGB4, PCDHGA7, SIK3, PCDHGA2, PCDHGA8, PCDHGC3, PCDHGB6, PCDHGC4, PCDHGB7, PCDHGA4, PCDHGB1, PCDHGB3, PCDHGB2, TENT4A, UPF1, SHE, IFFO1, DKC1, ARPP19, SPRY2,
TGIF2, CXCL9, MAP3K13, ABCC9, HLTF, RNF13, SMIM12, PRR3, R3HDM2, STXBP5L, PCGF5, SAMD4A, SNPH, MYT1L, GPR85, PAPOLG, LEMD3, GAREM1, TLN2, RAB14, NBEA, ZFP91, AP3M1, KIF3B, GNG12,
NCALD, ADGRB2, IGF2, HNRNPU, GNAI3, CSMD2, SSBP2, SESTD1, ZNF292, MAPT, YPEL2, AHCYL2, GRSF1, TMEM178B, MOB1B, GIGYF2, PURB, CIT, GNL1, ATF7, GCNT1, TENT4B, MAPK1, BPNT2, FBXO33,
RHOQ, TCF7L2, AREL1, SLC8A1, MR1, SYNE4, SLC13A5, ANKRD28, MYORG, SLC31A1, HUWE1, NCKAP5L, ZSCAN29, MCTS1, CSNK1A1, NCS1, DPYSL3, ZNF618, MYADM, STAMBP, GPR180, DCLK1, UBR1, ZNF704, CACNG7,
TENM1, CAMK2D, USF3, RORA, SCN2A, SPTBN1, WSCD1, TAL1, CELSR3, FAIM2, NFAT5, ATP2B4, ENAH, DSEL, PBX2, RBM14, JADE1, PLAGL2, RNF125, NRIP1, MNT, BTRC, SAP30L, SCN1A, NSD1,
MARK2, PTPRB, SOCS7, BBC3, EPG5, PCNX1, FBXW2, LARP4, IRF4, PLEKHA6, BCL9L, ATP13A3, XRN1, KIAA1549L, KPNA1, SEC14L2, SPRY3, RBM33, STX3, SLC7A14, PTGIS
